SRGAP2 (Homo sapiens): relations recorded in curated interaction databases

SRGAP2 interacts with ACTB (IntAct/BioGRID) [PMID 26496610, 34079125]; AFDN (IntAct/BioGRID) [PMID 27173435]; AGAP1 (IntAct/BioGRID) [PMID 27173435]; ANKRD34A (IntAct/BioGRID) [PMID 27173435]; ATAD3A (BioGRID) [PMID 19041431]; ATG16L1 (BioGRID) [PMID 37689310]; AURKAIP1 (IntAct/BioGRID) [PMID 29568061]; BAP1 (BioGRID) [PMID 35446349]; BMI1 (IntAct) [PMID 34316702]; BSPRY (BioGRID) [PMID 33961781]; C11orf52 (BioGRID) [PMID 34079125]; CALD1 (BioGRID) [PMID 35271311]; CALM1 (BioGRID) [PMID 35271311]; CALM2 (BioGRID) [PMID 35271311]; CALM3 (BioGRID) [PMID 35271311]; CAMSAP2 (IntAct/BioGRID) [PMID 27173435]; CBY1 (IntAct/BioGRID) [PMID 27173435]; CDC25B (IntAct/BioGRID) [PMID 27173435]; CDC25C (IntAct/BioGRID) [PMID 27173435]; CDH1 (BioGRID) [PMID 25468996]; CDK16 (IntAct/BioGRID) [PMID 27173435]; CEP19 (IntAct/BioGRID) [PMID 26638075]; CFAP184 (BioGRID) [PMID 33961781]; CFTR (IntAct) [PMID 36012204]; CGN (IntAct/BioGRID) [PMID 27173435].
SRGAP2 interacts with CHEK1 (IntAct/BioGRID) [PMID 27173435]; CIAO1 (BioGRID) [PMID 37689310]; CSNK2A1 (BioGRID) [PMID 35271311]; CTBP1 (IntAct) [PMID 31041561]; DCLK1 (IntAct/BioGRID) [PMID 27173435]; DENND1A (IntAct/BioGRID) [PMID 27173435]; DENND4A (IntAct/BioGRID) [PMID 27173435]; DENND4C (IntAct/BioGRID) [PMID 27173435]; DEPDC1B (IntAct/BioGRID) [PMID 27173435]; DIAPH1 (BioGRID) [PMID 19041431]; DISC1 (IntAct/BioGRID) [PMID 17043677, 31413325]; DUSP16 (BioGRID) [PMID 33961781]; EDC3 (IntAct/BioGRID) [PMID 27173435]; EFTUD2 (BioGRID) [PMID 28515276]; EIF4E2 (IntAct/BioGRID) [PMID 27173435]; EPHA7 (IntAct/BioGRID) [PMID 35384245]; EPHB2 (IntAct/BioGRID) [PMID 35384245]; ESR1 (IntAct/BioGRID) [PMID 31527615]; ESR2 (BioGRID) [PMID 29509190]; EXOC1 (IntAct/BioGRID) [PMID 17043677, 31413325]; EZR (IntAct/BioGRID) [PMID 29568061]; FAM110A (IntAct/BioGRID) [PMID 27173435]; FAM110B (IntAct/BioGRID) [PMID 27173435]; FAM53C (IntAct/BioGRID) [PMID 27173435]; FASLG (IntAct/BioGRID) [PMID 16318909, 19807924].
SRGAP2 interacts with FGFR1 (IntAct/BioGRID) [PMID 35384245]; FMNL1 (IntAct) [PMID 21148482]; FMR1 (IntAct) [PMID 31413325]; GAB2 (IntAct/BioGRID) [PMID 27173435]; GIGYF1 (IntAct/BioGRID) [PMID 27173435]; GIGYF2 (IntAct/BioGRID) [PMID 27173435]; GPHN (IntAct/DIP) [PMID 26365803]; H2BC18 (IntAct/BioGRID) [PMID 30021884]; HDAC4 (IntAct/BioGRID) [PMID 27173435]; HDAC7 (IntAct/BioGRID) [PMID 27173435]; HECTD1 (BioGRID) [PMID 29511261]; HERC2 (BioGRID) [PMID 22261722, 29511261]; HNRNPL (BioGRID) [PMID 28611215]; HTT (IntAct) [PMID 17500595]; INPP5E (IntAct/BioGRID) [PMID 27173435]; ITSN2 (BioGRID) [PMID 19041431]; KCNK3 (IntAct) [PMID 36012204]; KCTD3 (IntAct/BioGRID) [PMID 27173435]; KDM6B (BioGRID) [PMID 30224337]; KIF13B (IntAct/BioGRID) [PMID 27173435]; KIF1B (IntAct/BioGRID) [PMID 27173435]; KIF1C (IntAct/BioGRID) [PMID 27173435]; KRAS (BioGRID) [PMID 34079125]; KSR1 (IntAct/BioGRID) [PMID 27173435]; KXD1 (BioGRID) [PMID 33961781].
SRGAP2 interacts with LARP1 (IntAct/BioGRID) [PMID 27173435]; LIMA1 (IntAct/BioGRID) [PMID 27173435]; LPIN3 (IntAct/BioGRID) [PMID 27173435]; LRFN1 (IntAct/BioGRID) [PMID 27173435]; LUZP4 (BioGRID) [PMID 25662211]; MAGI1 (IntAct/BioGRID) [PMID 27173435]; MAP3K21 (IntAct/BioGRID) [PMID 27173435]; MAPKAP1 (IntAct/BioGRID) [PMID 27173435]; MAPT (IntAct) [PMID 35063084]; MAST3 (IntAct/BioGRID) [PMID 27173435]; MELK (IntAct/BioGRID) [PMID 27173435]; MYO1G (BioGRID) [PMID 19041431]; NAA40 (BioGRID) [PMID 33916271]; NADK (IntAct/BioGRID) [PMID 27173435]; NAV1 (IntAct/BioGRID) [PMID 27173435]; NF1 (IntAct/BioGRID) [PMID 27173435]; NTRK1 (BioGRID) [PMID 25921289]; NUPR1 (BioGRID) [PMID 32780723]; ODAD1 (BioGRID) [PMID 33961781]; OSBPL6 (IntAct/BioGRID) [PMID 27173435]; PAK1 (IntAct) [PMID 20810653]; PCM1 (IntAct/BioGRID) [PMID 26638075, 34079125]; PCNT (IntAct) [PMID 35914814]; PFN1 (BioGRID) [PMID 34079125]; PHLDB2 (IntAct/BioGRID) [PMID 27173435].
SRGAP2 interacts with PLEKHA5 (IntAct/BioGRID) [PMID 27173435]; PLEKHA7 (IntAct/BioGRID) [PMID 27173435]; PPM1H (IntAct/BioGRID) [PMID 27173435]; PPP2R1A (BioGRID) [PMID 23443559]; PRMT5 (IntAct) [PMID 20810653]; PRNP (BioGRID) [PMID 36543142]; PRPS2 (BioGRID) [PMID 33961781]; PTPN13 (IntAct/BioGRID) [PMID 27173435]; PTPN14 (IntAct/BioGRID) [PMID 27173435]; RAB11FIP2 (IntAct/BioGRID) [PMID 27173435]; RAB3IP (IntAct/BioGRID) [PMID 27173435]; RAC1 (IntAct/BioGRID) [PMID 20810653, 31871319]; RAC3 (BioGRID) [PMID 31871319]; RALGPS2 (IntAct/BioGRID) [PMID 27173435]; RASAL2 (IntAct/BioGRID) [PMID 27173435]; RET (BioGRID) [PMID 26638075, 34079125]; RHOF (BioGRID) [PMID 31871319]; RHOQ (BioGRID) [PMID 31871319]; RHOU (BioGRID) [PMID 31871319]; ROBO1 (IntAct/DIP/HPRD) [PMID 11672528, 26365803]; ROR2 (IntAct/BioGRID) [PMID 35384245]; RPS27A (BioGRID) [PMID 30021884]; RPTOR (IntAct/BioGRID) [PMID 27173435]; RTKN (IntAct/BioGRID) [PMID 27173435]; S100P (BioGRID) [PMID 33961781].
SRGAP2 interacts with SFN (IntAct/BioGRID) [PMID 36931259]; SH3BP4 (IntAct/BioGRID) [PMID 27173435]; SH3PXD2A (IntAct/BioGRID) [PMID 27173435]; SH3RF3 (IntAct/BioGRID) [PMID 27173435]; SIPA1L1 (IntAct/BioGRID) [PMID 27173435]; SLC25A12 (BioGRID) [PMID 19041431]; SMAD4 (BioGRID) [PMID 31932471]; SPG11 (IntAct); SRGAP1 (IntAct/BioGRID) [PMID 32203420]; SRGAP2C (IntAct) [PMID 22559944]; SRGAP3 (IntAct/BioGRID) [PMID 26186194, 28514442, 33961781]; SRSF12 (IntAct/BioGRID) [PMID 27173435]; STARD13 (IntAct/BioGRID) [PMID 27173435]; STAU1 (BioGRID) [PMID 36232890]; SYDE1 (IntAct/BioGRID) [PMID 27173435]; TANC2 (IntAct/BioGRID) [PMID 27173435]; TBC1D25 (IntAct/BioGRID) [PMID 27173435]; TESK2 (IntAct/BioGRID) [PMID 27173435]; TIAM1 (IntAct/BioGRID) [PMID 27173435]; TOP3B (BioGRID) [PMID 35748872]; TRIM67 (BioGRID) [PMID 36215168]; TRIML2 (IntAct/BioGRID) [PMID 28514442, 33961781]; TULP3 (BioGRID) [PMID 33187986]; UBA52 (IntAct/BioGRID) [PMID 30021884]; UBB (BioGRID) [PMID 30021884].
SRGAP2 interacts with UBC (BioGRID) [PMID 30021884]; USP21 (IntAct/BioGRID) [PMID 27173435]; VIRMA (BioGRID) [PMID 29507755]; WAS (BioGRID) [PMID 19041431]; WIPF1 (BioGRID) [PMID 19041431]; YLPM1 (IntAct/DIP/BioGRID) [PMID 19041431, 26365803]; YWHAB (IntAct/BioGRID) [PMID 24255178, 28514442, 33961781, 35271311, 36931259]; YWHAE (BioGRID) [PMID 17979178, 35271311]; YWHAG (IntAct/BioGRID/HPRD) [PMID 15324660, 17353931, 28514442, 33961781, 35271311, 36931259]; YWHAH (IntAct/BioGRID) [PMID 17979178, 28514442, 33961781, 35271311, 36931259]; YWHAQ (IntAct/BioGRID) [PMID 28514442, 33961781, 35271311, 36931259]; YWHAZ (IntAct/BioGRID) [PMID 15161933, 28514442, 33961781, 35271311, 36931259]; ZBTB21 (IntAct/BioGRID) [PMID 27173435]; ZDHHC5 (IntAct) [PMID 31402609]; ZNF414 (BioGRID) [PMID 33961781]; ZNF638 (IntAct/BioGRID) [PMID 27173435]; ZRANB1 (BioGRID) [PMID 35944360].